GO term: TAP2 binding
Species: Rattus norvegicus
Database: Gene Ontology annotations
Description: Binding to the TAP2 subunit of TAP (transporter associated with antigen processing) protein.
Identifier: GO:0046979
Parent terms: is a TAP binding
Aspect: molecular function
Evidence codes: IPI physical interaction; ISO sequence orthology

Genes annotated directly (4):
- RT1-CE5 (RT1 class I, locus CE5): enables, ISO
- Tap1 (transporter 1, ATP binding cassette subfamily B member): enables, IPI with Tap2 PMID:12047747; ISO
- Tap2 (transporter 2, ATP binding cassette subfamily B member): enables, IPI with Tap2 PMID:12047747
- Tapbp (TAP binding protein): enables, ISO
